Organism: Homo sapiens
Source: Enrichr library lncHUB lncRNA Co-Expression
Set type: genes whose expression correlates most with the named gene across public RNA-seq samples
Resource: https://amp.pharm.mssm.edu/lnchub/

Genes (100):
- ABCA12 (ATP binding cassette subfamily A member 12)
- ACP7 (acid phosphatase 7, tartrate resistant (putative))
- ALOX12B (arachidonate 12-lipoxygenase, 12R type)
- ALOXE3 (arachidonate epidermal lipoxygenase 3)
- ASPRV1 (aspartic peptidase retroviral like 1)
- BICD2 (BICD cargo adaptor 2)
- BPIFC (BPI fold containing family C)
- CDSN (corneodesmosin)
- CEACAM19 (CEA cell adhesion molecule 19)
- CERS3 (ceramide synthase 3)
- CLCA2 (chloride channel accessory 2)
- CNFN (cornifelin)
- DEFB103A (defensin beta 103A)
- DEFB103B (defensin beta 103B)
- DENND2C (DENN domain containing 2C)
- DSC1 (desmocollin 1)
- DSC2 (desmocollin 2)
- DSG1 (desmoglein 1)
- DSG3 (desmoglein 3)
- DSP (desmoplakin)
- DUSP7 (dual specificity phosphatase 7)
- EPGN (epithelial mitogen)
- GJB2 (gap junction protein beta 2)
- GJB6 (gap junction protein beta 6)
- GLTP (glycolipid transfer protein)
- GSDMA (gasdermin A)
- GSDMC (gasdermin C)
- HEPHL1 (hephaestin like 1)
- IFFO2 (intermediate filament family orphan 2)
- IL36G (interleukin 36 gamma)
- IL36RN (interleukin 36 receptor antagonist)
- IL38 (interleukin 38)
- IPPK (inositol-pentakisphosphate 2-kinase)
- IVL (involucrin)
- KLK10 (kallikrein related peptidase 10)
- KLK9 (kallikrein related peptidase 9)
- KRT14 (keratin 14)
- KRT16 (keratin 16)
- KRT3 (keratin 3)
- KRT6A (keratin 6A)
- KRT6B (keratin 6B)
- KRT6C (keratin 6C)
- KRT72 (keratin 72)
- KRT73 (keratin 73)
- KRT74 (keratin 74)
- KRT75 (keratin 75)
- KRT76 (keratin 76)
- KRTDAP (keratinocyte differentiation associated protein)
- LCE3A (late cornified envelope 3A)
- LCE3D (late cornified envelope 3D)
- LCE3E (late cornified envelope 3E)
- LGALSL (galectin like)
- LIPK (lipase family member K)
- LIPN (lipase family member N)
- LTB4R (leukotriene B4 receptor)
- LTB4R2 (leukotriene B4 receptor 2)
- LYPD3 (LY6/PLAUR domain containing 3)
- LYPD5 (LY6/PLAUR domain containing 5)
- MAPK6 (mitogen-activated protein kinase 6)
- NEU2 (neuraminidase 2)
- NIPAL4 (NIPA like domain containing 4)
- NKPD1 (NTPase KAP family P-loop domain containing 1)
- NOD2 (nucleotide binding oligomerization domain containing 2)
- PERP (p53 apoptosis effector related to PMP22)
- PGLYRP3 (peptidoglycan recognition protein 3)
- PGLYRP4 (peptidoglycan recognition protein 4)
- PI3 (peptidase inhibitor 3)
- PKP1 (plakophilin 1)
- PLA2G3 (phospholipase A2 group III)
- PLA2G4E (phospholipase A2 group IVE)
- PLD2 (phospholipase D2)
- PSORS1C1 (psoriasis susceptibility 1 candidate 1)
- RDH12 (retinol dehydrogenase 12)
- RNASE7 (ribonuclease A family member 7)
- RNF222 (ring finger protein 222)
- S100A12 (S100 calcium binding protein A12)
- S100A7 (S100 calcium binding protein A7)
- S100A7A (S100 calcium binding protein A7A)
- SACK1B (scaffolding CK1 anchoring protein B)
- SACK1C (scaffolding CK1 anchoring protein C)
- SACK1G (scaffolding CK1 anchoring protein G)
- SBSN (suprabasin)
- SDR9C7 (short chain dehydrogenase/reductase family 9C member 7)
- SERPINB5 (serpin family B member 5)
- SLC10A6 (solute carrier family 10 member 6)
- SPRR1A (small proline rich protein 1A)
- SPRR1B (small proline rich protein 1B)
- SPRR2A (small proline rich protein 2A)
- SPRR2B (small proline rich protein 2B)
- SPRR2D (small proline rich protein 2D)
- SPRR2E (small proline rich protein 2E)
- SPRR2G (small proline rich protein 2G)
- SULT2B1 (sulfotransferase family 2B member 1)
- TGM1 (transglutaminase 1)
- TMEM154 (transmembrane protein 154)
- TRIM29 (tripartite motif containing 29)
- TRPV3 (transient receptor potential cation channel subfamily V member 3)
- TUBA4A (tubulin alpha 4a)
- WFDC12 (WAP four-disulfide core domain 12)
- ZNF750 (zinc finger protein 750)

Gene list: PLA2G4E-AS1
